Relations of Homo sapiens PRG2 in MSigDB transcription factor motif sets, through Pathway Commons

PRG2 has its expression controlled by ESR1; ESRRA; GATA1; NR3C1.